DrugBank Drug Targets
Organism: Homo sapiens
Source: Harmonizome
Sets of proteins targeted by drugs by manual literature curation

2'-Deoxyguanosine-5'-Diphosphate: NME1
N-[[2-METHYL-4-HYDROXYCARBAMOYL]BUT-4-YL-N]-BENZYL-P-[PHENYL]-P-[METHYL]PHOSPHINAMID: MMP3
4-[(1S,2S,5S)-5-(HYDROXYMETHYL)-8-METHYL-3-OXABICYCLO[3.3.1]NON-7-EN-2-YL]PHENOL: ESR1, NCOA2
5-methyl-N-[4-(trifluoromethyl)phenyl][1,2,4]triazolo[1,5-a]pyrimidin-7-amine: DHODH
Ivacaftor: CFTR, ORM1
8-bromo-4-(2-chlorophenyl)-N-(2-hydroxyethyl)-6-methyl-1,3-dioxo-1,2,3,6-tetrahydropyrrolo[3,4-e]indole-7-carboxamide: WEE1
4-(1h-Imidazol-4-Yl)-3-(5-Ethyl-2,4-Dihydroxy-Phenyl)-1h-Pyrazole: HSP90AA1
N~2~-1,3-BENZOXAZOL-2-YL-3-CYCLOHEXYL-N-{2-[(4-METHOXYPHENYL)AMINO]ETHYL}-L-ALANINAMIDE: CTSS
Trans-2-Phenylcyclopropylamine: PRSS1
5-[(4-Methylphenyl)Sulfanyl]-2,4-Quinazolinediamine: DHFR2
N-[3-[[4-[(5-CHLORO-1,3-BENZODIOXOL-4-YL)AMINO]PYRIMIDIN-2-YL]AMINO]PHENYL]METHANESULFONAMIDE: EPHB4
(2s,3r)-3-Amino-2-Hydroxy-5-(Ethylsulfanyl)Pentanoyl-((S)-(-)-(1-Naphthyl)Ethyl)Amide: METAP2
2-Deoxy-Glucitol-6-Phosphate: ISYNA1
N-[(2-AMINO-6-METHYLPYRIMIDIN-4-YL)METHYL]-3-{[(E)-(2-OXODIHYDROFURAN-3(2H)-YLIDENE)METHYL]AMINO}BENZENESULFONAMIDE: HSP90AA1
2-({4-[4-(pyridin-4-ylmethyl)-1H-pyrazol-3-yl]phenoxy}methyl)quinoline: PDE10A
N-[2-(4-AMINO-5,8-DIFLUORO-1,2-DIHYDROQUINAZOLIN-2-YL)ETHYL]-3-FURAMIDE: NOS2
7A-[(4-cyanophenyl)methyl]-6-(3,5-dichlorophenyl)-5-oxo-2,3,5,7A-tetrahydro-1H-pyrrolo[1,2-A]pyrrole-7-carbonitrile: ITGAL
S-(N-Hydroxy-N-Bromophenylcarbamoyl)Glutathione: HAGH
2-Amino-5-Hydroxy-Benzimidazole: PLAU
4-(4-methoxy-1H-pyrrolo[2,3-b]pyridin-3-yl)pyrimidin-2-amine: CCNA2
(2R)-1-[(4-tert-butylphenyl)sulfonyl]-2-methyl-4-(4-nitrophenyl)piperazine: HSD11B1
6-ETHYL-5-[9-(3-METHOXYPROPYL)-9H-CARBAZOL-2-YL]PYRIMIDINE-2,4-DIAMINE: REN
  A carbazole that has formula C22H25N5O. (Chemical Entities of Biological Interest Ontology, CHEBI_39742)
Inhibitor of P38 Kinase: MAPK14
({[(3E)-2'-OXO-2',7'-DIHYDRO-2,3'-BIINDOL-3(7H)-YLIDENE]AMINO}OXY)ACETIC ACID: PYGM
2,3-Dicarboxy-4-(2-Chloro-Phenyl)-1-Ethyl-5-Isopropoxycarbonyl-6-Methyl-Pyridinium: PYGM
Benzoyl-Arginine-Alanine-Methyl Ketone: CTSF
Gamma-Glutamylcysteine: GSS
2-(6-methylpyridin-2-yl)-N-pyridin-4-ylquinazolin-4-amine: TGFBR1
(2R)-1-[(5,6-DIPHENYL-7H-PYRROLO[2,3-D]PYRIMIDIN-4-YL)AMINO]PROPAN-2-OL: CHEK1
  A pyrrolopyrimidine that has formula C21H20N4O. (Chemical Entities of Biological Interest Ontology, CHEBI_41931)
N-anthracen-2-yl-5-methyl[1,2,4]triazolo[1,5-a]pyrimidin-7-amine: DHODH
